kcl
Homo sapiens, Harmonizome dataset GeneRIF Biological Term Annotations

Set type: biological term
Association: gene-biological term associations from literature-supported statements describing functions of genes
Measurement: association by literature curation

Genes (14):
ATP2A2 GSK3A GSK3B KCNE3 KCNN4 PPP1R2 SLC12A1 SLC12A4 SLC12A5 SLC12A6 SLC12A7 SLC12A8 SLC12A9 SP1
